Structure: head skin
Species: Mus musculus
Database: Alliance of Genome Resources curated wild-type expression
Identifier: EMAPA:36658
Parent terms: part of skin; part of head
Child terms with annotated genes: face skin (40)
Aspect: anatomical structure

Genes expressed here (29):
- Barx2 (BarH-like homeobox 2): (TS20, RNA in situ) PMID:9122247
- Bmp7 (bone morphogenetic protein 7): (TS23, RNA in situ) PMID:10467942
- Casp3 (caspase 3): (TS20, immunohistochemistry) PMID:9708735
- Col6a1 (collagen, type VI, alpha 1): (TS23, RNA in situ) PMID:8806434
- Col6a2 (collagen, type VI, alpha 2): (TS23, RNA in situ) PMID:8806434
- Col6a3 (collagen, type VI, alpha 3): (TS23, RNA in situ) PMID:8806434
- Dct (dopachrome tautomerase): (TS21, RNA in situ) PMID:11543611
- Fn1 (fibronectin 1): (TS22, RNA in situ) PMID:16911276
- Fosb (Fos B proto-oncogene, AP-1 transcription factor subunit): (TS25, immunohistochemistry) PMID:8668344
- Gm12606 (predicted gene 12606): (TS21, RT-PCR) PMID:29209359
- Hspg2 (perlecan (heparan sulfate proteoglycan 2)): (TS25, immunohistochemistry) PMID:9337134
- Lgals1 (lectin, galactose binding, soluble 1): (TS23, immunohistochemistry) PMID:9727835
- Lgals3 (lectin, galactose binding, soluble 3): (TS23, immunohistochemistry) PMID:12649736
- Marcks (myristoylated alanine rich protein kinase C substrate): (TS25, immunohistochemistry) PMID:12888215
- Mir205 (microRNA 205): (TS22, knock-in reporter) PMID:24116130
- Mir23b (microRNA 23b): (TS20, RNA in situ) PMID:27471470; (TS21, RNA in situ) PMID:27471470
- Mir27b (microRNA 27b): (TS20, RNA in situ) PMID:27471470
- Mki67 (antigen identified by monoclonal antibody Ki 67): (TS26, immunohistochemistry) PMID:20713964; (TS22, immunohistochemistry) PMID:16314515
- Nefm (neurofilament, medium polypeptide): (TS21, immunohistochemistry) PMID:19730728
- Nhlh1 (nescient helix loop helix 1): (TS26, knock-in reporter) PMID:17004922
- Prox1 (prospero homeobox 1): (TS26, immunohistochemistry) PMID:20713964
- Tfap2a (transcription factor AP-2, alpha): (TS20, RNA in situ) PMID:14572467
- Tfap2b (transcription factor AP-2 beta): (TS20, RNA in situ) PMID:14572467
- Tgfb1 (transforming growth factor, beta 1): (TS22, immunohistochemistry) PMID:8119124
- Tgfbr2 (transforming growth factor, beta receptor II): (TS22, RNA in situ) PMID:8119124
- Tle6 (transducin-like enhancer of split 6): (TS22, immunohistochemistry) PMID:16314515
- Wincr1 (WNT induced non-coding RNA 1): (TS21, RT-PCR) PMID:29209359
- Wnt9b (WNT family member 9B): (TS20, RNA in situ) PMID:24852367; (TS21, RNA in situ) PMID:24852367
- Zfp354c (zinc finger protein 354C): (TS24, immunohistochemistry) PMID:12070276

Further genes annotated to more specific terms (37):
Avil, Bmp4, Casp14, Cdh1, Cers3, Cldn6, Col23a1, Egr1, Fermt1, Foxd3, Gabrp, Has1, Has2, Has3, Jtb, Krt10, Krt14, Krt76, Krt8, Krtap13, Lipg, Loricrin, Mafb, Mir200c, Msx1,
Msx2, Nkx2-5, Otx1, Pax3, Penk, Pthlh, Serpinh1, Slitrk6, Sox10, Trps1, Wnt3, Wnt6
